# Traumatic Subarachnoid Hemorrhage

Organism: Homo sapiens
Source: Rat Genome Database disease ontology annotations
Evidence codes: ISO sequence orthology

Bleeding into the SUBARACHNOID SPACE due to CRANIOCEREBRAL TRAUMA. Minor hemorrhages may be asymptomatic; moderate to severe hemorrhages may be associated with INTRACRANIAL HYPERTENSION and VASOSPASM, INTRACRANIAL.

Genes annotated directly (1):
- ABCC8 (ATP binding cassette subfamily C member 8): treatment, ISO PMID:18854840

Identifier: DOID:9007290
Synonyms: Post Traumatic Subarachnoid Hemorrhage; Post-Traumatic Subarachnoid Hemorrhages; Traumatic Subarachnoid Hemorrhages
Parent terms: is a Subarachnoid Hemorrhage; is a Cerebrovascular Trauma; is a Traumatic Intracranial Hemorrhage
